# ZNF627 (zinc finger protein 627)

Organism: Homo sapiens
Source: ChEA3 tissue library, brain
Content: genes co-expressed with the factor in samples of this tissue

Co-expressed genes (300):
H3-3B, STMN1, RP11-483E23.9, DUTP7, ZNF286A, SOX11, MARK2P10, RIMKLB, RP11-535N6.2, DPYSL2, DDX5, NFIB, MAPK1IP1L, ELSPBP1, NREP, TUBA1A, GSTA4, RP11-643G16.3, SSBP2, KLHL28, PDS5B, TOB1, DMTF1, GNAI3, SLC5A1,
ZNF518B, WTAP, PHIP, ZNF451, CSNK1A1, NFIA, MMADHC, AKAP13, SRSF6, RP11-572P18.1, SINHCAF, ARRDC3, COPB1, MTPAP, BZW1, LDHAL6CP, RP11-16E23.4, KLF7, AC010740.1, WNK3, CALM2, C1orf56, RP11-453E17.4, ARID2, MYOM3,
BSNDP1, RDH16, CTD-2554C21.2, UTY, SLX4IP, NHSL1, UGT2A1, RPL7, THUMPD1, LINC02898, SARNP, CLK1, EIF4EP1, PIAS1, PGAP1, TTK, DCLRE1C, REXO1L10P, RP11-203I2.2, ADNP, OCLN, HTRA4, DGAT2L7P, MCOLN3, C6orf62,
ETNK1, SYCP1, KDM5B, SAR1A, TBL1XR1, MAP1B, PARP15, G6PC1, PSMC6, LCOR, RP11-153M7.3, RP11-542E6.3, FAM76A, GLG1, LDHB, ZNF292, BNIP3L, TAAR6, TEX26, LRRC49, AC002429.5, ORC4, ANKRD20A19P, LY9, CABP4,
APELA, ZNF224, ADH4, GOLT1B, ALPK1, DELEC1, TMEM236, PDE6A, BCL11A, TCF4, CLEC17A, MORF4L1, RP4-635E18.9, RUNX1T1, TGFBR1, TUBB, ZNF124, OGA, PTBP2, DNAJA1, INO80D, CD300LD, ARF4, PRDM14, SRPRB,
AQR, POGZ, EPPIN, PRDM7, CD180, PAPOLA, ATOSA, EIF4E, KLHL7, CNOT9, ASB4, SF3B1, LSM12, RP11-113D6.10, RP1-76C18.1, ZNF532, ATF2, CEP170, KDM5A, PATE4, EFCAB3, LINS1, HTN1, EIF5P1, ZNF410,
TP53BP1, AGO1, CHD1, CCDC14, RP11-490K7.4, RARS2, LYL1, TECRL, TMEM33, SRSF10, CKAP5, SRSF3, ANKRD10, GCSAML, RP5-1106H14.1, RP11-568K15.1, RP11-163O19.1, FNBP1L, RP11-169L17.3, RP5-1000K24.2, GPATCH2, HMGCS1, SYNE2, GGNBP1, MTF2,
S100PBP, ZNF286B, SGPL1, SOX4, TCF12, ZNF638, EEF1A1P39, TIGD1, EYA3, HSPE1-MOB4, SLC34A2, HAPSTR1, TCF3P1, EYS, KCNE1, MRPL42, TEX35, ESR2, TMEM209, UHRF2, CAPZA1, MMP16, COX15, NUDT16L2P, USP3,
ARF6, KIR3DX1, DYNAP, RP11-673C5.1, NXNL2, GSG1, RBM4, DERL2, CBX5, SHISAL2A, PPIP5K2, ANKRD44, ZMPSTE24, ATP6V1G1P7, PAFAH1B2, ABCE1, AKR1B15, SMAD9, DNAJB7, SSR1, PSMA2, ZNF860, IGDCC4, DEFB108B, EIF4G2,
BBIP1, POGLUT1, XRRA1, DUOX2, CNOT2, EEF1A1P5, TMPRSS11B, SET, TMEM41B, AC131263.1, SKIL, ZNF417, POU5F2, POC1B, RP11-286N22.8, C9orf72, PTPRG, SLC22A25, UBA6, ARHGAP15, PPP6R3, ZNF160, TXLNA, CCND2, CCNT1,
SLC35F1, CTCFL, CCT8, ING3, MRPS31P5, DRC3, EMSY, RP11-90D4.4, CHP1, IGLV3-9, TNFRSF9, PCDHA4, IL2RA, SIN3A, BCLAF1, TCF23, RP11-55J15.2, CREB5, CCNC, C1orf167, CASP3, RFX3, DDX3X, ZFAT, ACSM2A,
TSC22D2, ZNF565, KRT8P34, BNIP2, CLCN3P1, CREB1, HLTF, PPP1CB, MORF4L2, ZC3H11D, ZNF254, KANSL2, PCDHGA1, DNAJB13, THOC2, STRN3, RBPJ, ATP8B3, C2CD4A, EFCAB5, ZMYM5, POTEC, TRA2A, DHX15, PSMB5
